# Multiple Epiphyseal Dysplasia

Organism: Homo sapiens
Source: DisGeNET, all sources
Class: Congenital Abnormality

Score 0.3 or more (21):
COL9A1, SLC26A2, MATN3, COL2A1, COL9A2, COL9A3, BCL2, COL11A1, COMP, FLNA, FLT1, GLB1, HSPG2, KDR, TRAPPC2, VEGFA, CHST3, ADAMTSL2, DLL3, SOST, TRPV4

Score 0.1 to 0.3 (4):
- KIF7 (kinesin family member 7)
- PEX7 (peroxisomal biogenesis factor 7)
- PHYH (phytanoyl-CoA 2-hydroxylase)
- EIF2AK3 (eukaryotic translation initiation factor 2 alpha kinase 3)

Score below 0.1, mostly text-mined (15):
- SCN8A (sodium voltage-gated channel alpha subunit 8)
- VWF (von Willebrand factor)
- ACAN (aggrecan)
- DDIT3 (DNA damage inducible transcript 3)
- SLC26A3 (solute carrier family 26 member 3)
- EGF (epidermal growth factor)
- FGFR1 (fibroblast growth factor receptor 1)
- HSPA5 (heat shock protein family A (Hsp70) member 5)
- SLC26A4 (solute carrier family 26 member 4)
- XBP1 (X-box binding protein 1)
- MANF (mesencephalic astrocyte derived neurotrophic factor)
- IFT81 (intraflagellar transport 81)
- CRELD2 (CRELD disulfide isomerase 2)
- CANT1 (calcium activated nucleotidase 1)
- SLC26A5 (solute carrier family 26 member 5)

UMLS: C0026760
